Organism: Saccharomyces cerevisiae S288C
Source: Saccharomyces Genome Database phenotype annotations

Genes whose perturbation gives this phenotype (1):
- SOD1 (superoxide dismutase SOD1): null, classical genetics PMID:21866320

Phenotype: oxidative stress resistance: decreased (disulfiram)
Parent terms: is a oxidative stress resistance: decreased
